Organism: Homo sapiens
Source: miEAA, miRPathDB GO Biological process mature

microRNAs (2):
hsa-miR-146a-5p, hsa-miR-155-5p

microRNA set: response to phenylpropanoid
